Centruroides bonito: curated Gene Ontology annotations
Source: UniProt-GOA
Evidence codes: EXP inferred from experiment

extracellular region (cellular component, GO:0005576)
- C0HMA7 (Toxin Cbo5): located in, EXP PMID:38535792
- C0HMA5 (Beta-toxin Cbo3): located in, EXP PMID:38535792
- C0HM78 (Potassium channel toxin alpha-KTx 2.24): located in, EXP PMID:37624263
- C0HM75 (Potassium channel toxin alpha-KTx 10.6): located in, EXP PMID:37624263
- C0HM74 (Potassium channel toxin alpha-KTx 2.10): located in, EXP PMID:37624263
- C0HM77 (Potassium channel toxin alpha-KTx 2.22): located in, EXP PMID:37624263
- C0HMA6 (Beta-toxin Cbo4): located in, EXP PMID:38535792
- C0HMA4 (Beta-toxin Cbo2): located in, EXP PMID:38535792
- C0HM76 (Potassium channel toxin alpha-KTx 2.21): located in, EXP PMID:37624263
- C0HM73 (Potassium channel toxin alpha-KTx 10.5): located in, EXP PMID:37624263
- C0HM72 (Potassium channel toxin alpha-KTx 2.23): located in, EXP PMID:37624263
- C0HMA3 (Beta-toxin Cbo1): located in, EXP PMID:38535792
